# Tributyltin

Organism: Homo sapiens
Source: DSigDB
Evidence: PubChem bioassay activity

Targets (2):
- NR1I2 (nuclear receptor subfamily 1 group I member 2): Potency 39.8107 uM
- ESR1 (estrogen receptor 1): Potency 15.8489 uM
